GO term: egg-laying behavior
Species: Caenorhabditis elegans
Database: Gene Ontology annotations
Description: A reproductive behavior that results in the deposition of eggs (either fertilized or not) upon a surface or into a medium such as water.
Identifier: GO:0018991
Synonyms: oviposition
Parent terms: is a reproductive behavior
Aspect: biological process
Evidence codes: IEA electronic annotation; IGI genetic interaction; IMP mutant phenotype

Genes annotated directly (74):
- valv-1 (Cysteine-rich protein 1): involved in, IMP PMID:18384766
- klp-7 (Kinesin-like protein): involved in, IMP PMID:24780738
- ben-1 (Tubulin beta chain): involved in, IMP PMID:24780738
- sqv-2 (Beta-1,3-galactosyltransferase sqv-2): involved in, IMP PMID:9927677
- ccpp-1 (Cytosolic carboxypeptidase 1): involved in, IMP PMID:24780738
- hlh-14 (Helix-loop-helix protein 14): involved in, IMP PMID:14627726
- unc-85 (putative histone chaperone asf-1): involved in, IMP PMID:7262539
- gsp-4 (Serine/threonine-protein phosphatase PP1-delta): involved in, IGI with gsp-3 PMID:22042574; IEA
- unc-36 (Voltage-dependent calcium channel unc-36): involved in, IMP PMID:8807295
- lin-7 (Protein lin-7 homolog): involved in, IMP PMID:7262539
- lin-11 (Protein lin-11): involved in, IMP PMID:12074555
- gex-3 (Membrane-associated protein gex-3): involved in, IMP PMID:11877381
- daf-4 (Cell surface receptor daf-4;Serine/threonine-protein kinase receptor;receptor protein serine/threonine kinase): involved in, IMP PMID:10625546
- unc-84 (Nuclear migration and anchoring protein unc-84): involved in, IMP PMID:7262539
- bas-1 (Aromatic-L-amino-acid decarboxylase): involved in, IMP PMID:9697864
- unc-39 (Homeobox protein unc-39): involved in, IMP PMID:2361334
- mig-10 (Abnormal cell migration protein 10): involved in, IMP PMID:2361334
- egl-45 (Eukaryotic translation initiation factor 3 subunit A): involved in, IMP PMID:2721931
- ttll-15 (putative tubulin polyglutamylase ttll-15): involved in, IMP PMID:24780738
- lag-1 (Suppressor of hairless protein homolog): involved in, IMP PMID:12074555
- cutc-1 (Copper homeostasis protein cutC homolog): involved in, IMP PMID:18723824
- ceh-10 (Homeobox protein ceh-10): involved in, IMP PMID:2361334
- sqv-5 (Chondroitin sulfate synthase sqv-5;Hexosyltransferase): involved in, IMP PMID:9927677
- aph-2 (Nicastrin): involved in, IMP PMID:10804188
- unc-59 (Septin): involved in, IMP PMID:7262539
- unc-45 (UNC-45/Cro1/She4 central domain-containing protein): involved in, IGI with chn-1 PMID:15294159; IMP PMID:15294159
- lin-59 (putative histone-lysine N-methyltransferase lin-59): involved in, IMP PMID:10511553; IEA
- aex-3 (MAP kinase-activating death domain protein): involved in, IMP PMID:9136770
- unc-7 (Innexin;Innexin unc-7): involved in, IMP PMID:9375655
- bir-1 (Chromosomal passenger complex protein bir-1): involved in, IMP PMID:12682297
- daf-8 (Smad protein daf-8): involved in, IGI with daf-14 PMID:10625546
- mboa-7 (Membrane-bound acylglycerophosphatidylinositol O-acyltransferase mboa-7): involved in, IMP PMID:18094042
- sel-12 (Presenilin sel-12): involved in, IMP PMID:7566091; IEA
- sqv-7 (UDP-sugar transporter sqv-7): involved in, IMP PMID:9927677
- ttll-12 (Tubulin--tyrosine ligase-like protein 12): involved in, IMP PMID:24780738
- gsp-3 (Serine/threonine-protein phosphatase PP1-gamma): involved in, IGI with gsp-4 PMID:22042574; IEA
- lin-1 (ETS domain-containing protein): involved in, IMP PMID:15342509
- unc-54 (Myosin-4): involved in, IMP PMID:15294159
- egl-47 (putative G-protein coupled receptor egl-47): involved in, IMP PMID:2721931
- fat-3 (Delta(6)-fatty-acid desaturase fat-3;Fatty acid desaturase domain-containing protein): involved in, IMP PMID:14625390
- ppt-1 (Palmitoyl-protein thioesterase 1): involved in, IMP PMID:15672447
- lin-3 (EGF-like domain-containing protein;Protein lin-3): involved in, IMP PMID:1641037; IMP PMID:7262539
- skp-1 (mammalian SKIP (Ski interacting protein) homolog): involved in, IMP PMID:12084813
- eya-1 (Protein phosphatase eya-1): involved in, IMP PMID:16154558
- egl-27 (Egg-laying defective protein 27;GATA-type domain-containing protein): involved in, IMP PMID:11813735
- lin-12 (lin-12/Notch intracellular domain): involved in, IMP PMID:8293978
- eff-1 (Protein kinase domain-containing protein): involved in, IMP PMID:11879640
- rpm-1 (E3 ubiquitin-protein ligase rpm-1): involved in, IMP PMID:10839354
- sqv-6 (Xylosyltransferase sqv-6;protein xylosyltransferase): involved in, IMP PMID:9927677
- syd-2 (Liprin-alpha): involved in, IMP PMID:10517634
- nsy-1 (Mitogen-activated protein kinase kinase kinase nsy-1;mitogen-activated protein kinase kinase kinase): involved in, IMP PMID:10571181
- hbl-1 (C2H2-type domain-containing protein;Hunchback-like protein): involved in, IMP PMID:9917360
- bar-1 (Beta-catenin/armadillo-related protein 1): involved in, IMP PMID:11063687; IMP PMID:11560894
- sqv-3 (Xylosylprotein 4-beta-galactosyltransferase): involved in, IMP PMID:9927677
- daf-14 (Smad-related protein daf-14): involved in, IGI with daf-8 PMID:10625546; IMP PMID:10625546
- unc-16 (JNK-interacting protein): involved in, IMP PMID:11813735
- lin-2 (Protein lin-2): involved in, IMP PMID:7262539
- sqv-8 (Galactosylgalactosylxylosylprotein 3-beta-glucuronosyltransferase sqv-8): involved in, IMP PMID:9927677
- unc-83 (KASH domain-containing protein;Nuclear migration protein unc-83): involved in, IMP PMID:7262539
- unc-53 (Adapter protein unc-53;Calponin-homology (CH) domain-containing protein): involved in, IMP PMID:11813735
- rbbp-5 (Retinoblastoma-binding protein homolog 5): involved in, IMP PMID:21455483
- pdi-3 (Protein disulfide-isomerase): involved in, IGI with dpy-18 PMID:12424233
- vab-8 (Kinesin-like protein vab-8): involved in, IMP PMID:2361334
- hil-1 (Histone H1.X): involved in, IMP PMID:12082149
- egl-15 (Myoblast growth factor receptor egl-15;receptor protein-tyrosine kinase): involved in, IMP PMID:11689700
- ccpp-6 (Cytosolic carboxypeptidase 6): involved in, IMP PMID:24780738
- egl-26 (Egg-laying defective protein 26): involved in, IMP PMID:11784109; IMP PMID:17560977
- mau-2 (Maternal uncoordinated protein 2): involved in, IMP PMID:15539489
- sqv-4 (UDP-glucose 6-dehydrogenase): involved in, IMP PMID:9927677
- sqv-1 (UDP-glucuronate decarboxylase): involved in, IMP PMID:9927677
- unc-31 (Calcium-dependent secretion activator): involved in, IMP PMID:11813735
- tni-3 (Troponin I 3): involved in, IMP PMID:15743415
- brc-2 (DNA repair protein brc-2): involved in, IMP PMID:15798199
- aex-1 (C2 domain-containing protein aex-1): involved in, IMP PMID:11804572

Genes annotated directly: involved in, IEA (6):
- C09H5.7 (Serine/threonine-protein phosphatase)
- F25B3.4 (Serine/threonine-protein phosphatase)
- F52H3.6 (Serine/threonine-protein phosphatase)
- pph-1 (Serine/threonine-protein phosphatase)
- T16G12.7 (Serine/threonine-protein phosphatase)
- ZK354.9 (Serine/threonine-protein phosphatase)
